Set: abnormal palate morphology
Species: Mus musculus (genes given as human orthologs)
Database: Harmonizome dataset MPO Gene-Phenotype Associations
Description: any structural anomaly of the roof of the mouth in vertebrates formed anteriorly by a bony projection of the upper jaw (hard palate) and posteriorly by the fold of connective tissue (soft palate) (Mammalian Phenotype Ontology, MP_0003755)
Link: http://www.informatics.jax.org/searches/Phat.cgi?id=MP:0003755
Set type: phenotype
Association: gene-phenotype associations from phenotyping studies of knockout mice
Measurement: association by various assays depending on phenotype

Genes (207):
ACAN, ACVR2A, ADAMTS6, ADGRA2, ANP32B, AP2B1, APAF1, ARID5B, ASPH, ASXL1, B9D1, BARX1, BMP7, BNC2, BPNT2, CACNA1S, CASK, CASP3, CC2D2A, CCN2, CDKN1C, CDON, CHD7, CHRD, CHUK,
CKAP5, COL11A1, COL2A1, CPLANE1, CRAMP1, CREBBP, CRK, CSRNP1, CTNNBIP1, CYP51A1, DHCR7, DHRS3, DLG1, DLX1, DLX2, DLX5, DLX6, DNM2, DPH1, EDA, EDN1, EDNRA, EDNRB, EFNA5, EFNB1,
EFNB2, EGFR, EYA1, EYA4, FBXO11, FGF10, FGF18, FGF9, FGFR1, FGFR2, FGFR3, FIGN, FLNA, FOXC2, FOXE1, FOXF2, FRAS1, FST, FUZ, FZD2, GAB1, GABRB3, GAD1, GBX2, GDF11,
GLCE, GLG1, GLI2, GLI3, GRB2, GSK3B, HAND2, HHAT, HIC1, HOXA2, HOXA3, HS2ST1, HSPG2, IFT140, IFT172, IFT25, IFT27, IFT88, INHBA, INPP5E, IRF6, ITGAV, ITGB8, JAG2, JMJD6,
KAT6A, KCNJ2, KDF1, KIF7, KRT5, KRT6B, LASP1, LHX8, LMNA, LRP2, LRP6, LUZP1, MEGF8, MEOX2, MIDN, MKS1, MN1, MNT, MSX1, NABP2, NCOA6, NPRL3, NSD2, OCA2, OSR2,
OTX2, PAK1IP1, PAPSS2, PAX6, PAX9, PBX1, PC, PCSK5, PDGFC, PDGFRA, PDS5A, PDS5B, PHC1, PITX1, PITX2, PKDCC, PLXND1, PNN, PRDM16, PRICKLE1, PRRX1, PTCH1, RAD23B, RAX, RECQL4,
RFNG, ROBO1, ROR2, RPL38, RSPO2, RUNX2, RYK, RYR1, SALL3, SATB2, SC5D, SCHIP1, SDCCAG8, SFN, SGPL1, SHOX2, SIM2, SKOR2, SLC32A1, SLMAP, SMAD7, SMOC1, SNAI2, SOS1, SOSTDC1,
SOX11, SOX2, SOX5, SOX9, SP8, ST14, SUFU, SUMO1, TAPT1, TBC1D32, TBX1, TBX10, TBX2, TBX22, TBX3, TCOF1, TCTN2, TGFB2, TGFB3, TIPARP, TMEM107, TP63, TRPS1, TSHZ1, TWIST1,
VAX1, VEGFA, WDPCP, WDR19, WNT9B, ZEB1, ZIC3
